22RV1 PROSTATE
Homo sapiens, Enrichr library Cancer Cell Line Encyclopedia

Set type: genes highly expressed in a cancer cell line relative to other lines
Resource: https://portals.broadinstitute.org/ccle/home

Genes (191):
EXOC3L1, OAZ3, ZBTB16, NPM2, DOCK8-AS1, STEAP2, ENDOG, UNC13A, PTPRB, ZNF396, GLYATL1, ARFGEF3, SLAIN2, PLA2G7, LOC100507520, EDN2, NCAM2, DYNLRB2, GSTA3, AR, CTAG2, ZNF214, ASIC3, PTCHD1, DAZAP2,
SLC68A1, LPAR3, ALB, MICOS10, PTH2, CFAP69, KLRA1P, CROT, AKAP9, JPH3, SUOX, CMC2, SSX5, CCR10, PPP3R2, LRRC8A, POU4F2, SLC10A7, HAPLN2, SPINK1, MAGEA1, CYP4F8, ATP5IF1, MPC2, SLITRK1,
KANSL1L, MYNN, ZNF789, ZSCAN10, GNMT, CXCL13, PRAC2, A1CF, ARHGEF37, ELAPOR1, GPM6A, DNALI1, FBXL15, APLN, CBLN2, PPFIA3, MMAA, ZBTB10, KLK4, ACADL, GC, HOXB13, CSRNP2, MAPK11, PON1,
HES7, CCKBR, WDR17, KLK2, TRIM35, MYBPC1, SCUBE2, TMED6, ELF5, DDIT4L, NMB, CREB3L4, GABRB2, LOC100507567, KLK15, PART1, EDA, SLC35F1, GCK, CDK10, CFAP91, WIF1, PLA2G3, MCCC2, APOH,
LIN7B, SSX3, SRRM4, PGAM2, LOC100652860, LOC100288198, KLF15, ADRA2A, MMAB, GLB1L, SYT5, CHRNE, TMEFF2, BPIFA4P, GUCY2D, PPP3CA-DT, DEPDC4, SLC13A3, UGT2B4, LOC158696, LGALS8-AS1, UGT2B15, SAXO5, SGCZ, TIRAP,
LOC100507077, ACRV1, SNRPE, RABL6, ABHD1, SLC17A7, LINC00324, AIFM3, THAP5, LRTOMT, TPTE, HSPB6, GUCY1A2, FAM111B, DPPA5, DDX53, LOC440356, FLJ40852, SYCP3, CPNE4, NKX3-1, AMER3, NOS3, KCMF1, FOLH1,
POU6F1, PBLD, USP54, KLK3, HGF, PHF2P1, ANG, GRM8, KIF12, TRIM36, RTKN2, ZNF385B, SYT4, SPDEF, ALG10B, UNC119B, MTERF4, MB, PRAC1, BSN, BOLL, MIA2, ALDH3A2, GRIN3A, FOXRED1,
RAMP1, GABRA1, TSFM, SLC26A3, AFF3, CYP2C8, AIMP1, WDR24, KLK1, LOC100507345, AMD1, ATPAF1, KHDRBS2, YJEFN3, CRACR2B, DCAF12L2
